Regulon: KAN2 binding targets
Species: Arabidopsis thaliana
Database: Plant Cistrome DAP-seq (O'Malley et al. 2016)
Family: G2like
Product: Homeodomain-like superfamily protein
GEO sample: GSM1925318
Assay: DAP-seq on native, methylated leaf genomic DNA
Peaks: 242
Target rule: peak summit from 1,000 bp upstream to 200 bp downstream of the gene start

Genes with a peak near their start (94):
AT3G17230, VSP2, AT1G34070, AT1G62181, AT3G44510, UGT84A1, PPCK2, PFA-DSP4, AT1G10020, EDA39, NF-YA7, AT1G60370, AT2G04395, AT2G16050, AT3G41761, AT2G07362, APR2, CPSF100, PEPC1, LTI78, AT3G19235, AT1G51610, PPC3, AT5G53048, AT2G04400,
DMP7, AT5G35695, FAR4, MIR778, GDH3, AT1G03020, MGD2, AT5G10340, PHT1;4, MIPS3, AT5G13770, AT5G35690, SPX1, AT3G19230, HB18, AT5G09780, AT5G56790, EXPA7, PAP5, AT3G45760, AT3G22350, CPK21, AT5G55690, AT4G18320, AT5G53045,
MIR827, AT3G09980, SDR4, AT5G02180, AT2G16225, JAX1, GDPD3, NAP57, AT5G37667, AT1G43320, SRG3, AT5G35475, AT4G03450, NADK1, CYP76C5, NDPK1, NHX4, AT2G39640, AT5G17340, RSL2, AT5G14080, AT5G28300, AT5G37670, AT4G26820, GATA14,
PAP11, AT3G50320, NTT1, AT1G66900, ESK1, AT4G14368, AT2G01023, FMO1, AT3G19240, KUP3, AT2G22620, AT1G03022, MSS3, AT2G08986, AT2G26860, LHCA1, NPC4, SAL2, AT3G57157
